# Congenital defects

Organism: Homo sapiens
Source: Enrichr library DisGeNET
Set type: genes associated with a disease
Resource: https://www.disgenet.org

Genes (57):
CAT, CHAT, MMP14, HMGN1, NAT1, HMGB1, MTHFD1L, TGFA, CHD7, ARMC9, ABCB1, MNX1, PRH1, NAAA, GATA5, F2, MID1, KCNQ1OT1, TCN2, TBX1, GSTT1, AKR1A1, GCH1, PTCH1, NHS,
MTHFR, SHH, PRH2, FUZ, PLG, CUBN, RUNX1, ZIC3, G6PC3, STRA6, F5, ZEB2, ALDH2, ADH1B, PAX3, PON1, FGFR2, CYP1A2, DGCR, SFTPB, NTN1, PLEC, VWF, TP53, NOS3,
PTK7, NHLH1, ADH1C, RECQL4, TBX5, AVP, FANCC
